negative regulation of voltage-gated potassium channel activity
Mus musculus, Gene Ontology annotations

Any process that stops, prevents or reduces the frequency, rate or extent of voltage-gated potassium channel activity.

Identifier: GO:1903817
Synonyms: down regulation of voltage gated potassium channel activity; down regulation of voltage-dependent potassium channel activity; down regulation of voltage-gated potassium channel activity; down regulation of voltage-gated potassium ion channel activity; down regulation of voltage-sensitive potassium channel; down-regulation of voltage gated potassium channel activity
Parent terms: is a negative regulation of potassium ion transmembrane transporter activity
Child terms with annotated genes: negative regulation of delayed rectifier potassium channel activity (8); negative regulation of inward rectifier potassium channel activity (1)
Aspect: biological process
Evidence codes: ISO sequence orthology

Genes annotated directly: involved in, ISO (4):
- Kcne1 (potassium voltage-gated channel, Isk-related subfamily, member 1)
- Kcnq1 (potassium voltage-gated channel, subfamily Q, member 1)
- Kcne3 (potassium voltage-gated channel, Isk-related subfamily, gene 3)
- Kcne2 (potassium voltage-gated channel, Isk-related subfamily, gene 2)

Further genes annotated to more specific terms (5):
Ank3, Kcnab1, Kcnrg, Mtnr1b, Snx27
